PMC6345883-41598 2018 37397 MOESM10 ESM.xlsx-AR D0 VS D7 W B29 TRANS-Gene Name AR
Homo sapiens, Enrichr library Rummagene transcription factors

Study: PMC6345883
Set type: gene sets mined from supplementary tables of open-access papers
Resource: https://rummagene.com/

Genes (781):
TUBA1B, NFE2L2, BCL2L13, TUBB, PSMB3, RPS8, SNRNP25, NT5C, SQOR, RPL19, TPMT, MRPL28, NDUFB9, FKBP8, ETFDH, YIPF3, JUP, NIPAL2, BNIPL, GSTP1, TLE5, HNRNPA1, CLCA2, PABPC1, SKP1,
COL1A1, RPL18, DBI, MICOS13, PABPC3, SRSF2, ZNF561, AK2, NDUFS5, SERINC2, RPL15, COX4I1, MPZL2, FGFBP1, HMGCL, ATP5MC3, LMO4, RPL26, FAM162A, EIF5A, CCT7, RPS11, ROMO1, CA1, RAB25,
DCTN2, TRIM29, EGLN3, PEBP1, RPL17, PTMS, HSPA1A, PPP1CB, EIF2S3B, LGALS4, TMEM79, COA3, DSP, PERP, ATP5MF, EIF3G, IER3, EIF6, RPL7A, LYPD2, MYH9, EEF1B2, YBX3, UBE2Q1, KRT5,
ITM2B, GPX3, HMGCS2, SDHC, MT-ND5, COX7B, EPAS1, IARS2, COX5B, KDELR2, RPS14, IGLL5, PSMC5, PLD3, CSNK2B, PAX9, KRT15, AKR1C2, ALPL, SSRP1, CLIC1, IGLL1, PAQR6, RPL26L1, PRDX6,
AHCY, ATP1B3, LGALS1, NDUFA10, CTSA, PKM, FABP5P3, RPS29, RNPEPL1, MMP2, LY6G6C, SNRPB, NME2, ARHGDIA, SIRT6, PAIP2, HNRNPA1L3, CISD1, RPS15, SULT1A2, SPINK5, MIF, RPS23, ATP5PD, SLC25A39,
EIF3H, ZBTB7B, AHCYL2, RPSA2, CREG1, RAC1, CNFN, RPL12, RPL21, KRT14, RPS27A, CSDE1, NDUFA7, PDIA6, ACOT2, ANXA8L1, PDLIM2, RPS9, CAPZA1, PFN1, COX7A2, MAPK13, S100A2, SAT1, SRSF11,
ACADS, SULT2B1, COX6B1, MTX1, EIF3D, ENDOU, KRT16, TALDO1, YWHAQ, RPL36A, DSTN, UFC1, PKP1, CST3, RPS19, FAM234A, RPL24, GNB2, DAPL1, TGM1, IGFBP5, MBD2, TOMM7, NDUFB3, OGDH,
KRT6B, SLC29A1, SUMO1, GSTA3, TPRG1L, EIF3E, VDAC1, SQSTM1, IL1R2, KRT6A, CHMP4BP1, EIF4H, PAM16, CST6, GSTM4, COX6C, ATP5F1EP2, TUBB2B, CWC25, RPL39, NMRAL1, CD82, CSTB, BSG, MT2A,
TMA7, SNRPGP15, SULT1A3, SLC14A1, ARPC3, AGPAT2, HINT1, RPL27A, PSMA5, MT-CYB, UQCR10, ACTG1, ATP5F1C, PRDX5, RPL6, WDR1, DHRS4L2, RPS3A, NDUFS8, ABHD11, GLO1, MT-ATP6, RPS5, CERS2, RPS16,
FABP5, TSPO, ATP5MK, KRT75, GSTA5, COX17, HDLBP, GJB2, NACA, ZNF562, OS9, TAGLN2, EIF1, NDRG1, FAM32A, EIF4B, HNRNPL, CTNNA1, AKR1C4, PHB1, POLDIP2, MDH1, HADH, SULT1A4, ATP6V0D1,
ATP5MJ, PSAP, RPS21, MGST1, YWHAE, RPS15A, DHRS4L1, HMGA1, NAXE, HMOX2, HSP90AA4P, NDUFA3, CYB5R3, DAZAP2, SDC1, CHMP2A, H2AJ, NECTIN4, TAX1BP3, RPLP0P6, SDHB, CMPK1, RPS3, SNRPG, PDAP1,
TPM3, YWHAG, MGST3, RPL13A, NME2P1, COX14, PRKAR1A, FKBP1C, S100A8, HNRNPK, MNMIP1, BTF3, TXN2, BCKDHA, ATP5F1E, HSP90B2P, PMVK, EEF1A1, NUCB1, ACSF2, ACAA2, BLOC1S1, FTH1, IVL, VPS25,
ARF6, EDF1, NDUFA13, PPP1R14B, PRMT1, PPIF, FABP4, RPL37AP8, TTLL12, MRFAP1, PRDX3, DUOXA2, EEF2, S100A4, SERBP1, SFN, HSPD1, H1-0, ANXA2P2, TSTD1, PSMB1, ATP5F1A, AUP1, UQCRC2, TXNIP,
KRT19, ATP5PO, SNRPD2, NOP53, MYL9, RPL29, MLF2, DUOX2, SLC25A3, UBA1, SNRPD3, RPL9, PTMA, MPST, ZNF185, KLF4, TPI1, ILF2, AKR1C1, PRDX2, ECM1, ZNF575, ALDOA, SSR4, DHRS4,
SSR2, NONO, TMEM59, CD81, LSM6, DAD1, EIF3L, ATP6V0E1, NT5E, RPL28, C1QBP, ATP5PB, CIAO2B, ANXA2, SELENOW, LAD1, RPL38, PITX1, SUMO2, ANXA8, MYL6, TACSTD2, SUOX, HNRNPAB, NDUFA8,
RPS26, NDUFA12, SPINT2, CALML5, HNRNPA2B1, UQCRHL, RPL23, ANXA1, SPRR3, TMBIM6, COX7A2L, H3-3A, RNF11, BCAP31, FKBP1A, CLDN4, ATP6V0C, RACK1, TECR, HSPB1, FKBP4, PIP, AQP5, TXNRD1, MAOA,
MCRIP2, PPDPF, TXN, KRT17, HSPA8, HNRNPA3, KRT8, CAT, ADH5, KRTCAP2, AKR1C3, BANF1, PARK7, RPL23A, CCT3, ELOB, PA2G4, CYC1, PPIA, CYSTM1, YBX1, MT-ND2, RPS28, EIF5AL1, EIF2S3,
CA12, IMPA2, RPL8, PRR13, PSMD4, B2M, EIF3K, CD74, TMSB4X, MT-ND4L, DERL2, TUFM, ATP5MC1, SLURP1, DNM2, ACO2, GNG5B, SLC25A1, SERPINB4, ATP1A1, IDH1, SDHA, RPL10A, EIF4G2, TMA7B,
NAPA, LAPTM4A, RPL31, EIF4G1, SPARC, ATP5IF1, LDHA, GRN, RPL5, GPI, KRT78, PPP2R1A, EPHA1, QSOX1, EIF4A1, RPL3, PDIA3, MRPL37, KARS1, S100A16, NET1, DECR1, RPL37, CLTB, CKB,
RBM39, GSR, RABAC1, PPP1R7, RPS12, RPLP2, TGM3, PFDN2, SLIRP, RPL13, ATP5MC2, RPL36, VIM, KRT6C, TMEM256, CD9, RHOA, CDC34, VDAC2, HSD17B13, GABARAP, SAMM50, PCBP2, TXNDC5, HNRNPH1,
ATP5MGL, BLVRB, H3-5, MORF4L2, ST6GALNAC2, SYNGR2, GSTA2, ECHDC1, RPS20, NDUFAB1, MT-ND1, TPT1, HDGF, MT-ND3, UQCR11, ACTB, ACOT1, RPLP1, IDH3B, CAPNS1, ACTN4, RPS25, P4HB, CMBL, SULT1A1,
LYPD3, ENTPD5, ZNF266, BDH1, S100A10, UBAP2L, NDUFA9, COX7A2P2, CDC42SE1, PSMB7, PLP2, ATP5MG, NDUFB7, TMEM147, HSPE1, RAB11A, DSG3, TMBIM1, EIF3I, PRELID1, CRYZ, HSP90AA1, COX6A1, LAMP1, ATP5PF,
S100A9, UQCRFS1, PSMB6, TUBB4B, FKBP2, STAT6, NDUFB10, EEF1D, RPL30, SLC16A1, ABHD12, RPL4, PDHB, MDH2, SH3GL1, CAP1, GLRX, RPS17, HADHB, WDR83OS, RPS7, MT-ND4, TMED9, ATOX1, RPL34,
FXYD3, PKP3, EMP2, A2M, NDUFA11, NUTF2, SELENBP1, MT-CO2, DYNLL1, SERPINB10, S100A11, NDUFV1, KDELR1, TPM4, SMDT1, ATP6V1E1, ACADSB, PPIB, ATP6V0B, FAU, RPL14, RBP2, HSD17B2, RPL37A, SRSF1,
LGALS3, POMP, PNP, PFDN5, ARF1, IL36RN, GOT2, ARPC2, HSP90B1, ANAPC11, ARPC5L, ETFB, PTGR1, RPL11, CS, RPS26P11, UBXN1, ADAM15, LMAN2, PGM1, POLR2L, HSPA5, RPLP0, IL1RN, COX7C,
UBE2D3, UQCRB, PSMB2, UGT1A1, CTTN, DSC2, BPNT1, PIN1, S100A14, CTSB, RPL35A, PSMB4, MRPL55, ECHS1, MFGE8, F11R, TUBA4A, LAMTOR2, NHERF1, RPS6, VCP, OAZ1, ATP5ME, MCL1, UQCRQ,
UBC, TMEM40, CANX, SLC26A3, RPS4X, EZR, MANF, PSMD8, GAPDH, UBALD2, MRPL2, PSENEN, RPS27, ACAT1, ARPC1A, GNG5, UBL5, ALDH1A1, CD63, RPS18, ATP5F1B, PHB2, AK1, SLC25A11, NDUFA6,
UCHL3, ATP5F1D, UPP1, BNIP3L, JUNB, HSPA9, TPT1P8, CFL1, ETFA, MRPL12, TUBA1C, SUCLG1, COX5A, GSTM3, PFDN6, COPS9, NIBAN2, NEDD8, PCBP1, COPE, RPL27, UQCRFS1P1, ATF4, UQCRH, TMSB10,
CHCHD10, MT-ATP8, EIF4A2, PRDX1, COQ9, CYCS, RPSA, AQP3, MALL, CALR, ECH1, AKR1A1, IL36A, RPS2, UQCRC1, EEF1G, CYP26A1, RPS10, CHMP4B, PDLIM1, PSMA7, ELOVL1, NME1-NME2, SERPINB3, HDAC1,
RPL18A, MT-ND6, UBAC1, RAPGEFL1, HSBP1, RNASEK, PFDN1, CLUH, FTL, MRFAP1L1, RPL32, DDX5, LMNA, KRT12, ACADVL, PPP2CA, MT-CO3, COX8A, GDI2, FBL, JUN, GSTA1, NUCLEOLIN, EEF1A1P5, RPS24,
TST, NDUFS2, NPM1, MT1X, DHRS7, ERGIC3, AP2S1, TUBA1A, UBB, UBA52, SH3BGRL3, NDUFS7, NDUFV2, ACOT11, PEX19, GNAS, TARS2, GJA1, IST1, RPS13, HNRNPA1L2, NSMCE1, ENSA, EIF3M, CXCL14,
RNF220, CALCOCO2, PLIN3, RPL7, MRPL9, ETHE1
